Organism: Mus musculus
Source: MSigDB 2026.2.Mm, Reactome pathways

Members (214):
Zfp987, Zfp120, Zfp942, H3c13, Smarca5, H2bc1, Gm7072, Zfp160, Zfp981, Abl1, Polr2f, Polr1b, H2ac24, Kat2a, H2bc26, H2bc12, Zfp946, Dr1, Yeats2, H2bc9, Hcfc2, Gm14391, H2ax, H4c2, Zfp677,
Polr1f, Tada3, Mcrs1, H4c1, H2ac15, H2ab3, H2bc24, Ncor2, Ezh1, Polr2k, Gm14325, H2ac20, H2bc23, H2ac22, Setd1b, H3c3, H2ab2, Zfp979, Zfp874b, Dnmt1, Polr1e, H4c3, Gm5141, Myo1c, Rbbp7,
H3c10, Gps2, Zfp324, Kdm6a, H4c9, Kansl1, H3c1, H4c11, Sgf29, H3f3a, Actg1, H2bc11, Trim28, H3c14, B020011L13Rik, H2bc6, H2bc7, H4c18, H4c6, Zfp995, Gm3604, H2bc8, Mybbp1a, Zfp943, H3c4,
Tbl1x, Wdr82, Zfp534, Ep300, Baz1b, Zfp985, H2aj, Phf20, Rxra, AU041133, H2ac1, Zzz3, Akap8l, Zfp820, Zfp982, Zfp54, Zfp991, Kmt2a, AI987944, Zfp992, H2bc13, Zfp990, H2bc22, Cxxc1, H2ac18,
Taf1b, H3c7, Setdb1, Gm19965, Polr1a, Sf3b1, Setd1a, Zfp944, H2ac4, Zfp989, Kat14, H3f3b, Ercc6, Zfp119b, Zfp719, H2bc4, Zfp53, H2ac23, H2bc21, Gm6710, Rbbp4, H2ac6, Mtf2, Ogt, H4c14,
Zfp988, Zfp980, Tbp, H4c16, Gm42742, Ezh2, Tbl1xr1, Taf1d, Zfp994, Atf7ip, Zfp119a, Gm10033, Taf1a, H3c6, Dek, H2bc18, H4c8, Zfp454, Phf1, Paxip1, Rbbp5, Rex2, H2bc27, H4c17, Gm4924,
H2ac10, H2ac13, Zfp984, H3c8, Ash2l, Kansl3, Dnmt3a, Polr2l, Psip1, Zfp934, Tasp1, Kmt2b, H2ac19, Taf1c, Zfp317, Bod1l, Jarid2, Zfp141, Dnmt3b, H2az2, Kansl2, Kat8, Suz12, Hcfc1, H2bc3,
Men1, Aebp2, H3c15, Phf19, H2bc15, Mbip, Gsk3b, Polr1h, H2ac8, H2ac11, Polr2h, Zfp354a, H2ac7, Phf20l1, Polr2e, Zfp872, Tdg, Zfp382, Polr1g, Wdr5, H2ac12, Eed, Ezhip, Zfp947, Ddx21,
Gm45871, H2ab1, Zfp383, Kmt2d, Hdac3, H4c12, H4c4, Zfp971, Polr1c, Kat2b, H3c2, H3c11, Zfp758, Tada2a

Gene set: REACTOME_EPIGENETIC_REGULATION_OF_GENE_EXPRESSION
Epigenetic regulation of gene expression
Exact source: R-MMU-212165
